Primary malignant lymphoma
Homo sapiens, Enrichr library Rare Diseases GeneRIF Gene Lists

Set type: genes associated with a disease
Resource: https://www.ncbi.nlm.nih.gov/gene/about-generif

Genes (185):
MYD88, ETS1, BTG1, CDKN1B, PDCD1, MCL1, ICAM1, CXCR5, TOX, PIK3CA, HSPA5, CHEK1, IKZF1, CALR, PTGS2, NFE2L2, PLK1, NRAS, FOXP1, MIR146B, SDC1, PAX5, CD47, PIM3, JUNB,
EZH2, AURKA, IGF1R, CRLF2, CDKN2A, EDNRB, MAP3K14, TNFRSF8, CASP3, PIK3CD, RB1, MIR26A1, TIAM1, TERT, CCN2, CD19, MALT1, PIM1, BCL2, TNFSF13B, TP63, ALK, FLT3, KMT2D, FGFR1,
S100A9, ROS1, IL15, CD68, NCR3, CXCR4, SP1, AKT1, MET, SLC2A1, PDGFA, MIR18A, PIM2, WT1, LEF1, EML4, EGFR, JAK1, MYC, MUC1, KDM1A, ROR1, HDAC6, KIT, IGH,
IRF5, MIR17HG, SPHK2, ETV6, NCAM1, CEBPB, BCL6, IL2, TNFSF13, NFKB1, XPO1, LMO1, PRDM1, MIR21, POU2F1, CTSD, EIF4G2, CADM1, TGFB1, ERG, BRCA2, CFLAR, MS4A1, ERBB2, PCBP1,
FOXP3, CD274, IRF4, CD37, NAPSA, PTPN6, EBF1, HNRNPK, BSG, IL2RA, CBL, IL10, CD58, LGALS3, FBXW7, ANXA2, RET, RUNX1, PRKCD, PTPN1, NPM1, MIR181A1, HIF1A, CTNNB1, CXCL13,
KRAS, PARP1, MYB, VKORC1, USP9X, ALOX5, NOTCH3, JAK2, IL6, MIR200C, STAT3, TRIM28, CD33, NOTCH1, MIR150, SALL4, PTEN, IL4, BCL10, CD38, CASP1, MTHFR, MGMT, BRD4, NR3C1,
STAT5B, BCL2L11, IL21, BMI1, IL31RA, TYK2, XBP1, CD79B, CD44, PDCD1LG2, VEGFA, TNFAIP3, CIITA, CD209, DICER1, CCND1, CHEK2, GATA3, FOXO1, MIR155, RELA, GLI1, KLF4, CARD11, SOX11,
KMT2A, IL31, CARD9, STAT6, SYK, MTOR, TP53, CXCL12, SPI1, BRAF
